Transcription factor: TGIF1 (TGFB induced factor homeobox 1)
Species: Homo sapiens
Database: ChEA3 tissue library, muscle
Content: genes co-expressed with the factor in samples of this tissue

Co-expressed genes (300):
TMEM39A, ZBTB21, CDR2, TULP3, SLC22A15, DNAJC1, CASP4, ATP10D, KDSR, PSEN1, DYRK3, SEC31A, XPOT, ALG2, JOSD1, SEC24A, UGCG, STT3A, ANKRD42, PLK3, GLIS3, GADD45A, RAP1B, NHS, PPP1R18,
PGM3, GTF2E2, OSMR, ARFGAP3, RAB32, TMEM165, ARF4, MPZL1, MSANTD3, XBP1, SLC9B2, BTG3, TBL2, RAB8B, CFAP97, FAM114A1, BCL10, DNAJC3, MSC, SEC24D, GARS1, COPB1, FNDC3B, TNFRSF10B, SERPINB8,
ELOVL5, LURAP1L, EDEM1, ADSS2, SLC9D1, CTTNBP2NL, PTBP3, GNAI3, SOWAHC, P4HA2, TCEA1, KIAA0753, ARFIP1, BNIP3L, UTP25, RAB5A, TRAM1, SERP1, PIP4K2A, XPO6, MTHFD1L, SPART, CCDC71L, TMEM248, DDX50,
PRRC1, LMAN1, LARP6, RBMS1, XRN2, HSPA13, TMEM243, SLC39A14, MEX3C, SAT1, YIPF5, ITPRIP, SLC30A7, SLC25A43, ADAM10, SSR1, ERP44, SLC39A9, CNOT8, RAB31, ARPC5, SND1, MAP4K5, SPTLC1, TXNDC12,
CMTM6, SEC23B, FAF2, PI4K2A, VPS4B, COQ10B, KYAT3, EVC2, UFM1, CARS1, TWF1, ACAP2, EIF5A2, SLC35B3, RCN3, CD44, TMED2, GOLGA5, REXO2, MOB1A, SLC71A1, MINPP1, MAML2, DNAJB14, RP2,
AEN, PXDC1, LPIN2, RNF24, GDI2, SEC63, RIPK2, ARCN1, DAB2, ATF6, LDAH, TMOD3, SLC41A2, GPR176, PIM1, GSDME, SLC36A4, SLC2A10, UBE2Z, SS18, HPS3, STX2, NFKBIZ, SEL1L, MFHAS1,
TRIM35, IFI16, GFPT1, KDELR2, SLC39A6, NCOA7, AZI2, ARHGEF2, RAP1GDS1, TM9SF2, TSHZ3, TRIB3, FRMD6, ELL2, BBS12, GAB2, ELK3, ZCCHC7, FICD, PDCD6, DCAF13, DSE, ERI1, C17orf107, TTC8,
LIMA1, NSMAF, ZSWIM6, BCAT1, SSR2, TRIQK, NGF, IKBIP, ERGIC3, CDK17, RBM7, TMED10, AP3S1, GPX8, TAF1B, UAP1, SWAP70, HRH1, NNMT, TMEM263, ACTR3, SOAT1, EXT1, SRP72, COPG1,
CLTA, CALU, IRAK4, ALDH18A1, TMEM87B, FYN, SH3PXD2B, ABI1, SLC7A11, PABPC1, GLT8D1, METRNL, NMRAL1, BACH1, NAB2, RALA, STAM2, FNDC3A, TMEM43, DPY19L1, NANS, TVP23B, PRELID3A, GPR137B, RRBP1,
TM9SF1, RAP2B, CLIC1, MAFF, SRPK2, IQGAP1, NECAP2, GTF2H1, ANTXR2, SLFN5, SARS1, RNF145, DZIP1, GNB4, IL7, PPIB, CDKN1A, TPST1, SCRN1, SEC61A1, SAR1A, TMEM167B, ZNF670, CEP164, ERO1A,
SLC37A3, FAS, THG1L, VIM, NFIL3, ENTPD7, NFE2L2, ARL4C, ARB2A, RAB23, MYOF, ACSL4, ADAM17, CLMP, RASA2, PLCD1, PDLIM4, SPATA2L, TCP11L1, TM9SF3, LCA5, ARL13B, AMPD2, MYO1E, SGTB,
IL4R, B3GNT9, VKORC1, GNAQ, KLF6, CYFIP1, CNN3, STX5, DGKA, TMED7, AP3B1, PLPP5, AC108463.2, HSPA5, PRKCI, PAPSS1, LRRC27, IDH1, CLBA1, EDEM2, CHIC2, NUDT18, YIPF2, YPEL4, GOLT1B
